Organism: Schizosaccharomyces pombe
Source: PomBase single-locus phenotype annotations

Genes whose perturbation gives this phenotype (1):
- cdc23 (MCM-associated protein Mcm10): cdc23-ND4 (partial_amino_acid_deletion, Not assayed or wild type, Other) PMID:14766746

Phenotype: abolished single-stranded DNA binding
A molecular function phenotype in which single-stranded DNA binding by a gene product does not occur, when a gene or the bound DNA sequence is mutated. The affected gene product may be encoded by the mutated gene, or by a different gene.
Identifier: FYPO:0004386
Synonyms: abolished ssDNA binding; single-stranded DNA binding abolished
Parent terms: is a abolished DNA binding
